allergic rhinitis
Homo sapiens, Harmonizome dataset GAD Gene-Disease Associations

A rhinitis that is an allergic inflammation and irritation of the nasal airways involving sneezing, runny nose, nasal congestion, itching and tearing of the eyes caused by exposure to an allergen such as pollen, dust, mold, animal dander and droppings of cockroaches or house dust mites. (Human Disease Ontology, DOID_4481)

Set type: disease
Association: gene-disease associations curated from genetic association studies
Measurement: genetic association by data aggregation from genome-wide association and other genetic association studies

Genes (22):
ACE ADAM33 AGT BPIFA1 CCL5 CD14 CLC GATA3 HLA-DQA1 HLA-DQB1 IFNG IL10 IL13 IL18 IL6 PIP RNASE3 TGFB1 TLR2 TLR4 TNF WNT2B
